Compound: nilvadipine
Species: Homo sapiens
Database: DSigDB
Evidence: PubChem bioassay activity

Targets (4):
- AR (androgen receptor): Potency 23.9145 uM; AR Potency (uM) 33.4915 uM
- CYP19A1 (cytochrome P450 family 19 subfamily A member 1): Potency 29.8493 uM
- NR3C1 (nuclear receptor subfamily 3 group C member 1): Potency 18.9959 uM
- TDP1 (tyrosyl-DNA phosphodiesterase 1): Potency 18.8375 uM; Potency 29.8554 uM
